# PMC7226942-12864 2019 5535 MOESM5 ESM.xlsx-Clique Index-MAZ MAZ

Organism: Homo sapiens
Source: Enrichr library Rummagene transcription factors
Set type: gene sets mined from supplementary tables of open-access papers
Resource: https://rummagene.com/

Genes (19):
NRF1, TCF7L2, PRDM1, MAZ, ZEB1, TFAP2A, NFKB1, ETS1, NFATC1, SP1, SP2, NR3C1, IRF1, RXRA, HNF4A, PPARG, POU2F2, SRF, YY1

Study: PMC7226942
